Kinase: RIPK2 (receptor interacting serine/threonine kinase 2)
Organism: Homo sapiens
Source: PTMsigDB
Category: kinase substrate sites curated by PhosphoSitePlus

Substrates and sites (1):
- RIPK2 (receptor interacting serine/threonine kinase 2): S181; S180; S174; S176; S178; Y474
